Organism: Homo sapiens
Source: Enrichr library lncHUB lncRNA Co-Expression
Set type: genes whose expression correlates most with the named gene across public RNA-seq samples
Resource: https://amp.pharm.mssm.edu/lnchub/

Genes (100):
AP1M2, ARF6, ARFIP2, ARHGEF38, ATP8B1, ATRIP, BAIAP2L1, BICDL2, CANT1, CASZ1, CBLC, CCDC125, CCNG2, CDCP1, CDS1, CHMP4C, CNKSR1, CNOT12, CORO2A, CREB3L4, CT62, DDI2, DOP1B, ELMO3, ESRP1,
ESRP2, FAAH, FHL2, FLNB, FOXA1, FOXP1, GALNT7, GATA3, GRHL2, H2AJ, HLCS, IQANK1, JPT2, KCNK6, KDF1, LRBA, LRRC8E, MARK2, MLPH, MST1R, MYO5C, NANS, NECTIN2, NHSL3, NME6,
OVOL2, OXSR1, PCDH1, PDCD6IP, PDXDC1, PKP3, PMEPA1, PPP1R13L, PRRG2, PRSS8, PSD4, PTK6, RAB25, RAB27B, RAB3D, RASEF, RHBDF1, RUNDC1, SACK1H, SEC16A, SH2D3A, SH3RF1, SHROOM3, SLC44A4, SLC52A3,
SPDEF, SPOPL, SPTY2D1, SRMS, STAP2, STYK1, TESK2, TLE3, TMC4, TMEM254, TMEM87B, TNK1, TPD52, TRPM4, TSPAN15, TTC39A, TTC6, TUT7, UAP1, VPS37C, WWP1, XBP1, ZBTB7B, ZNF552, ZNF613

Gene set: FLNB-AS1
